# negative regulation of T cell homeostatic proliferation

Organism: Mus musculus
Source: Gene Ontology annotations
Aspect: biological process
Evidence codes: IMP mutant phenotype

Any process that stops, prevents or reduces the rate or extent of resting T cell proliferation.

Genes annotated directly (1):
- Cd24a (CD24a antigen): acts upstream of or within, IMP PMID:16769998

Identifier: GO:0046014
Synonyms: down regulation of T cell homeostatic proliferation; down-regulation of T cell homeostatic proliferation; downregulation of T cell homeostatic proliferation; negative regulation of resting T cell proliferation; negative regulation of T lymphocyte homeostatic proliferation; negative regulation of T-cell homeostatic proliferation
Parent terms: is a negative regulation of T cell proliferation; is a regulation of T cell homeostatic proliferation
Regulates: negatively regulates T cell homeostatic proliferation
